Transcription factor: Mef2c (myocyte enhancer factor 2C) (part 1 of 4)
Species: Mus musculus
Database: TFLink, small- and large-scale evidence

Targets (13906):
Mb21d2, Tnks2, Mc5r, Gpsm2, Tex22, Ndufs4, Ribc1, Sgo1, Ggn, Mia, Zfp324, Plekha5, Map7, Ccdc171, Dgcr2, Fam114a2, Atp6ap1, Riox1, S1pr3, Nppc, Zfp608, Scrib, Slc35g2, Pbx3, Arf5,
Tafa5, Nfatc2, Armc7, Nkain2, Zfp784, Zfp39, Ccdc172, Nos1, Hmox1, Rabggtb, Snx11, Zmat4, Tstd2, Ptpn21, Golga5, Dlx4, Hnrnpc, Fhod1, Serpinb8, Usp28, Gm10384, Pdap1, Hyls1, Irf2, Adamts6,
Itih1, Mgat4a, Asphd1, Folr1, Ddx27, Rpl7l1, Cacna2d2, Eif3j1, Apc2, Lrrc41, Plch2, Egln3, Tigar, Caml, Spc25, Adam9, Kiaa1522, Paxip1, Bnc2, Rrbp1, Cxcl12, Lrr1, Larp4b, Tcf7l2, Sema4a,
Snca, Kctd15, Pramex1, Ubac1, Tmem9, Twf2, Napg, Fbxo3, Adamts18, Kif26a, F11r, Galnt15, Uba52, Pls1, Thbs4, Fam171b, Atp7a, Cnpy4, Galnt1, Mtcl1, Ppp2r5d, Plcb2, Ccdc162, Svop, Serinc5,
Dnai1, Rbpj, Irf2bp2, Snapc5, Zbtb5, Cyb5b, Slc50a1, Rundc1, Tmem214, Otub1, Rheb, Kiss1r, Ttc23l, Top1mt, Lrguk, Tgfbr1, Abi3, Cass4, Pex11g, F10, Tepsin, Naca, Mpv17l2, Tma16, Dctn3,
Ccnk, Ednra, Hacl1, Frmd6, Slc6a20a, Pi4kb, Qtman, Plod3, Slc35g1, Pcdhga8, Gm49342, Nol3, Efcab11, Nme8, Negr1, Krt23, Cbarp, Gatm, Styxl2, Phf8, Napepld, Ppp2r5b, Csnk2a2, Chmp4c, Ccdc190,
H2-T22, Tnrc18, Cbx8, Mapk8, Rxylt1, Coro6, Fkbp7, Arhgef33, C130050O18Rik, Cdh24, Ctbp2, Jag1, Gspt2, Aspn, Cdc42ep4, Spink4, Catsper2, Snx5, Neurod4, Iqgap2, Lrrc15, Kbtbd6, Nsmce1, Mov10l1, Tex50,
Slc7a3, Tmem178, Slc26a2, Prss53, Phf24, Ctla2a, Orai1, Rgs4, Pdgfra, Espl1, Mtarc2, Glyr1, Dedd, Dusp28, Rasl11a, Gm21738, Rnf150, Ints6, Mbtd1, Pggt1b, Naa30, Myl6b, Tars1, Gm12353, Nkx6-1,
Tusc2, Cse1l, Pak3, Pmf1, Cdca4, Zc3hc1, Nfkbia, Ptk2b, Riok2, Amfr, Gdf7, Plekhg5, Lsm11, Rps2, Rbbp4, Sbno1, Prdm11, Srd5a3, Lman1, Isg20, Gss, Cck, Anxa1, 9130213A22Rik, Cd55,
Acp6, Pkmyt1, Cilp2, Cldn34c1, Lrrc58, Scamp3, Mcm8, Naxd, Crtc1, Ralgapa2, Rab35, Zfp385c, Nphp3, Agpat1, Ctnnd2, Gemin2, Satb1, Rcor2, Kat6b, Gm10684, Ska3, Bmpr1a, Gm6034, 2900026A02Rik, Selenok,
Spry1, Ppp1r21, Susd3, Acox1, Calb2, Ubr5, Gamt, Rnf41, Gm20403, Zfr2, Rpl27, Arpc5l, Sf3a1, Carm1, Znhit2, Slc44a1, Anks1b, Tmem69, Ung, Krr1, Eif1ax, Slc38a10, Fscn2, Jarid2, Nrip3,
Mbp, Fbln1, Gapt, Dhx58, Mafa, Cspp1, Snrpf, Rasgrp3, Bfar, Tia1, Tex30, Il6, Gatb, Rrp15, Nktr, Ltf, Cfap20dc, Heatr5a, Morn5, Slc7a11, Kptn, Mus81, Tmem59, Kansl2, Slc25a17,
Lysmd4, Coprs, B3gnt7, Agtrap, Vmn2r51, Kdm5b, Atoh1, Gm21985, Amer2, Triap1, Kat7, Dmap1, Il12a, Nup210, Ints8, Wdfy2, Arrdc1, Lrrc3c, Krtap19-9b, Mkks, Glb1l, Itgb1, Corin, Nudt2, Fbxl13,
Rnf14, Ptgs1, Zfp316, Plagl2, Atad3a, Srrm3, Cibar2, Mtcl2, Gm21976, Kcnab2, Hspb8, Ccr1l1, Pfkp, Atp6v0e2, Gmnn, Psmd7, Slc22a15, Fnbp1l, Tubgcp5, Stn1, Stk32a, Stub1, Zfp422, Topors, Cfap58,
Cyth3, Sf3b6, Gsto1, Msl1, Cdc14b, R3hcc1l, Rnf182, Ndufb8, Trappc3l, Mgme1, Rd3l, Usp13, Taf1b, U2af1l4, Upk2, Atp2b2, Ppp6r2, Smarcc2, Rnf19a, Zfp335, Lrrc8c, Sox14, Chsy1, Itgb5, Eef2k,
Esyt3, Sik1, Gle1, Tardbp, Uggt1, Shcbp1, Crcp, Gstk1, Slc12a7, Cnih4, Wdr77, Sorbs2, Naga, Rps6ka4, Sec61b, Sntb2, Man1b1, Mvb12b, Eng, Mrps25, Kbtbd4, Alpk3, Cmklr1, Nsd1, Mbnl2,
Ddx19b, Nt5m, Abca6, Gapvd1, Lmod3, Spmip8, Pcmtd2, Zfp619, H1f5, Bag6, Lsm8, Naa25, Rab2a, Klhl40, Foxred1, Gpr15lg, P2rx5, Ndel1, Mphosph9, Frg2f1, Zfp956, Pafah1b1, Aph1c, Xk, Pcgf5,
Pds5a, H3c1, Serpini1, Hnrnpll, Acox3, Thy1, Nsf, Slc39a7, Kpna7, Ube4b, Cpne9, Megf6, Gse1, Oscar, Tmbim7, Tsks, Fbxo21, Mpst, Arhgef16, Pacs2, Paf1, Smn1, Gbp11, Efcab9, Cmas,
Akr1b10, Clk1, Htr7, Rnf11, Nom1, Lrrc14b, Ptpn3, Bloc1s2, Zfp607b, Chchd3, Optc, Mtmr10, Btd, Ptpn1, Sugp2, Ndufv2, Zar1, Ccdc28b, Nptx2, Ppard, Anapc13, Ropn1, Vezf1, Raph1, Tnfrsf11a,
Neu3, Kidins220, Sptlc1, Plscr1, Cabyr, Bend6, Prelid1, Lifr, Nrn1l, Col27a1, Wwox, Coa5, Map2k5, Tmem263, Krtap20-20, Asf1b, Plek2, Prkar1b, Suco, Plekhm2, Cacng6, Ppargc1a, Peak1, Dnph1, Gnl1,
Dalrd3, AA986860, Slc41a1, Acsl3, Bub1, Pgs1, Wdr83, Rnasek, Ccnt1, Asrgl1, Ctso, Szt2, 2510039O18Rik, Tcn2, Chst7, Ino80c, Snrpd1, Ndufb9, Acsl4, Pcsk6, Nrbp1, Stx2, Cd6, Rps19bp1, Ccdc201,
Psma4, Epor, Mllt10, Zfp318, H1f1, Dock9, Zfp958, Chmp2a, Zfp868, Ergic1, Onecut1, S100a2, Tmem275, Ptger4, Ly6d, Mrps26, Stxbp6, 5730507C01Rik, Dnajc30, Sec11a, Zfp68, Mrpl58, Atp6v1g2, Slc35a1, Upp1,
Kat14, Shisa4, Fcmr, Cryab, Cdc20, Hps6, Dkk1, Zpr1, Trpc1, Dennd3, Sorcs1, Pura, Ube2l6, Slc25a48, Zfp426, Bcl2l12, Numa1, Carf, Pxdc1, Cdkl2, Grid2ip, Sema6c, Sumo2, Lad1, Noc3l,
Idh2, Foxs1, Hnrnph2, Siah2, Fam149b, Eif5a2, Nfil3, Akt1s1, Smg5, Slc25a46, Cd164, Piezo2, Sec61bl, Cfap77, Cdkn1a, Gm10961, Ubqln2, Ints10, Nmrk2, Ppcs, Dbh, Ntmt1, Slc45a3, Hoxa1, Pigw,
Myo5c, Lpl, Haus8, Gna13, Cstf1, Fam221b, Lpar3, Zbtb2, Tti2, Tmem11, Tgtp2, Pex6, Mtif3, Prkd3, Fbxo5, Usp15, Tor1b, Skil, Cpeb3, Mrps27, Schip1, Camsap1, Heatr4, Etfbkmt, Ndufaf1,
Golt1b, Mmrn2, Lamb3, Sil1, Gabbr1, Ccpg1, Ubr1, Ca9, Rpp21, H2bc21, Hgh1, Clasrp, Dusp15, Hoxd8, Prune2, Ndufs8, Ppp1r14c, Uhmk1, Ampd3, Rnf20, Tmem208, Gm43302, Ppp1r18, Pramel12, Txlnb,
Arfgef1, Egr2, Hspa1b, Pdia2, Sh3bgrl, Dusp18, Mtus1, Hs1bp3, Zfp947, Rsbn1l, Smarcd2, Slc11a2, Tgfb3, Ptchd4, Mc1r, Tm9sf4, Galntl6, Upp2, Nutf2, Pip4p1, Zcwpw1, Lcn5, Adap2, Atg12, Six4,
Sack1h, Fgf5, Fam193b, Srgap3, Cmtm1, Sdf2, Gdnf, Zfp961, Wnt5b, Dmxl1, Etv4, Fam241a, Anp32b, Arhgdig, Yipf7, Dusp3, Tldc2, Aifm1, Odad4, Mettl13, Vti1a, Cacna1s, Lonrf2, Srrm2, Stk35,
Rasgrf2, Gm8108, Cnga4, Aldh2, Rars2, Pik3r5, Chd7, Gna11, Rab23, Nfrkb, Atp5pb, Trim44, Ippk, Sec24a, Tmem151b, Fam8a1, Irgq, Fbxw8, Stat5b, Zmynd8, Ehd2, Flrt2, Gtpbp1, Cdk13, Homez,
Ctnnal1, Abhd6, Lpcat4, Bpi, Ushbp1, Neurod2, Gm9817, Mrpl34, Ankrd27, Sh3bp5, Gm15737, Dhrs9, Kif20a, Dbndd2, Poglut1, Tmem125, Sp2, Ociad1, Coq8b, Plcl2, Cenpv, Adamts8, Lats1, Gpr162, Gabarapl1,
H1f4, Hcn2, Slc35h1, Hsd17b10, Bdnf, Styx, Fbxl21, Ccng2, Sema4c, Safb, Whr1, Kin, Mark2, Psph, Dnmbp, Hs3st3b1, Eif2s2, Rasa4, Rbks, Glis3, Spdya, Lpin1, Uqcr11, Pacrg, Pipox,
Draxin, Gatc, Tmem143, Phldb3, Fryl, Tmem158, Exo5, Zfp27, Rnf103, Tlk1, Tyw3, Duoxa2, Tmeff2, Meak7, Gng7, Scrt1, Tpr, Rpl26, Fstl1, Rrn3, Csrp2, Zfp512, Isca2, Xiap, Foxf1,
Cplx2, Pex3, Pif1, Depdc1a, Pmepa1, Dsn1, Tmem135, Nid2, Gm10428, Irf9, Misp3, Mdm4, Ctnnbip1, Kctd5, 4933427D14Rik, Hps5, Nudcd1, Clec12a, Frzb, Gimap9, Hspb3, Trmt6, Ifi44l, Meox2, Mtln,
Lhx1, Grina, Brd4, Pafah1b2, Brca1, Vipr1, Ccdc191, Slc20a2, Daam2, H2-D1, Pole2, Prkaca, Cluh, Mtch2, Sirt3, 9030624G23Rik, Nudt9, Soat1, Aoc1l3, Gper1, Prickle1, C2cd5, Rc3h2, Stambp, Tmx4,
Pdhb, Impa2, Ppp3r1, Aaas, Erln, Casp6, Trrap, Eif4g2, Krtap4-16, Brd9, Adgra1, Gtpbp3, Mtnap1, Atp6v0b, Dlg3, Tfeb, Tsr1, Capza1, Pfn3, Caprin2, Stx4a, Rnf215, Cks2, Pmp22, Or7d10,
Akap8, Ankrd24, Arid5a, Ctsd, Prdx1, Sgms2, Dpy19l1, Brme1, Hddc2, Cpa6, Atl1, Mapk12, Tnfrsf1a, P2rx6, Grin2b, Spag17, Slc4a8, Parp12, Cbfb, Il33, Prex2, Prpf38b, Myl12b, Dlx2, Tmc7,
Xpnpep1, Rock1, Nox4, Snapin, Egr4, Gbp5, Prdm8, Timm13, Ttc32, Itga2, Csgalnact2, Pcyox1, Pot1b, Vldlr, Rack1, Chtf18, Iqce, Wdr33, 4930503B20Rik, Ca12, Wdr54, N4bp2l2, Prkra, Ptpn5, Fibp,
Ankra2, Ubxn2b, Tfam, Cntrob, Ptpdc1, Als2cl, Fam13c, Mcat, Lima1, Bcl10, Chmp1a, Sun1, Fsd1l, Pkdrej, Tspan13, Lrrc71, Pde9a, Fndc4, Rab15, Cyp20a1, Spsb2, Gm42688, Rad21, Ehf, Bmpr1b,
Mybbp1a, Tmem94, Eipr1, Ccnj, Ighv1-36, Lipt1, Syde2, Atat1, Ccdc34, Snapc2, Pigx, Mb, Arhgap8, Wipf3, Ccdc107, Atf1, H2bl1, Pcmt1, Rragc, Cplane2, Htra4, Slc25a53, Gba2, Etnk1, Xrcc6,
Elac1, Tmbim1, Naf1, Shmt1, Men1, Osbp2, Katnbl1, Arl10, St7, Ythdc2, Nfam1, Acaca, Rhoj, Ctsc, Syt6, Ppp1r11, Samd13, Arhgap18, Lmcd1, Foxd2, Ascc2, Psmc2, Adap1, Gm10447, Chmp1b2,
Prss16, St8sia4, Ric8a, Cnot4, Cby1, Paics, Calcoco1, Ckap4, Smc5, Acad12, Zfp113, Gspt1, Plpp6, Tmem88, Ccr5, Tec, Dpp6, Sult6b2, Pum3, Maff, Zfand1, Nup153, Klf2, Lrrc28, Grk2,
Pebp1, Gna15, Cux2, Aftph, Lims1, H2ac4, Haspin, Cr2, Nkx2-4, Lcp2, Meig1, Rcc1, Rdh14, Nkain1, Nfe2l1, Lat2, Eml1, Dnah7a, Gls2, Zfp689, Rpgrip1, Haghl, Zfp747, Spata31d1a, Kcnq4,
Uri1, Khdrbs3, Dclk2, Opa1, Alg3, Pgrmc1, Mtx1, Pgpep1, Zfyve16, Tmem106c, Ttn, Vdac3, Rpl11, Tmem25, Iqgap1, Fxyd1, Xylt2, Cacna2d4, Dpcd, Gsta3, Prob1, Rock2, Pnpla8, Lonp1, Gm27021,
Col17a1, Mapre2, Aga, Misfa, Serhl, Sars1, Cds2, Ctsh, Cib2, Bdp1, Dus2, Kalrn, Antxr2, Gpbp1, Fabp5, Ppp2r1b, Ahnak, Iars2, Rpl7, Ece2, Ppp1r10, Tma7, Coq5, Msantd3, Map4k1,
Sgsm3, Crebrf, Hikeshi, Epb41l5, Chrna7, Fgf7, Timm10, Zfp455, Tapbp, Pter, Pkib, Rhob, Fkbp1b, Tlr3, Cabcoco1, Sgpp1, Styxl1, Mon1a, Stk33, Aldh3a2, Pinlyp, Ice1, Mdga2, Traf7, Tubgcp4,
Arl6ip4, Fyco1, Cdc5l, Tdrp, Gk, Fam227a, Gm20532, Tbc1d9b, Irf3, Niban2, Gtf2h2, Rps6ka6, Mmp23, Aif1, Fcer1g, Sufu, Pcf11, Bsn, Gzmk, Acadm, Ca11, Hscb, Dnmt3a, Zfp933, Taf5l,
Nipsnap3b, Nphp1, Stk26, Gins2, Cks1b, Sez6l, Mindy4, Hdhd2, Vsir, Kars1, Ppp3cb, Trim35, Rmp64, Ndufc2, Wfdc3, Tfdp2, Thumpd2, Efl1, Arl2, Tbc1d14, Slc52a2, Wfikkn2, Kdm7a, Tshr, Rpl37,
Prdm10, Lin7b, Fsbp, Uchl4, Stk11, Smtnl2, Ube3a, Znhit1, Armcx1, Tmx1, Rpl30, Kif19a, Prss12, Rufy4, Tssc4, Trim13, Itpkc, Snrpb2, Nono, Rangap1, Golph3l, Pcdh15, Podn, Tpp2, Hccs,
Nol4l, Snapc3, Zbtb3, Psme3, Flt1, Oas1b, Ppdpf, Rasgef1b, Prelp, Galnt13, Rab11fip5, Apol7a, Ubqln4, Cilp, Cebpd, Atxn2l, Echdc2, Mtx2, Tgfbrap1, Tmem185a, Cyp46a1, Pno1, Vps4b, Il16, Kxd1,
Psmd2, Hspb2, Tubb2a, H2-DMa, Bin2, Abcb6, Ldlr, Rad17, Kirrel1, Aox3, Dpp7, Ngrn, Ndrg2, Sos2, Syne2, Osmr, Fundc2, Asb15, Fam133b, Arpc4, Lhb, Asb14, Il5, Slc37a2, Slc2a6,
Palld, Tcp11l1, Pigs, Tanc2, Lzts2, Rbm7, Golm1, Slc1a4, Mtmr12, Mast1, G3bp1, Chd8, Cdnf, Ddx54, Hlcs, Glcci1, Hrc, Tm4sf19, Plcd3, Hbp1, Arpc3, Cdhr5, Akt1, Ndufv3, Mtpn,
Eftud2, Hormad1, Tmem196, Rexo5, Bclaf1, Nfyc, Tmem186, Thap3, Mgp, Gm10912, Ddx52, Phf13, Sting1, Gm973, Cryz, Msantd2, Btbd1, Mapk10, Carmil1, Ube2r2, Mmp1a, Zfp691, Atp6v0a1, Rad18, Mettl21e,
Tmem19, Anp32a, B930094E09Rik, Dhx9, Itgad, Anxa5, Gpr19, Ppfia4, Map3k5, Vmn2r3, Gm8113, P2ry1, Gabarap, Pam, Bri3, Vipr2, Gipc2, Enho, Slc5a11, Tarbp1, Ttc19, Tmod2, Mex3d, Zfp251, Bdh1,
Vdac1, Gdi1, Erg, Rgs3, Foxo1, Extl3, Rxra, Mtnd5, Emc4, Spdye4b, Dydc1, Itgb4, Zfyve26, Hmces, Mycl, Syf2, Vwf, Isg20l2, Gm10941, Spry2, Gon4l, Ncoa1, Nnat, Tbc1d23, Asnsd1,
Exo1, Ogfod1, Sel1l, Nlgn2, H2-M3, Ttc8, Spaca9, Appbp2, Eid1, Gsdmd, Ubn2, Rpp38, Nup43, Creld1, Tyw2, Rtl3, Stxbp1, C1rb, Rnf149, Gmpr2, A730071L15Rik, Adnp, Ppfibp1, Trappc1, Trdv1,
Trub2, Arl6ip6, Bmal1, Evi5, Tmem150a, Kcnab1, Rttn, Emc7, Fam180a, Sort1, Ifitm2, Nap1l4, Arhgef12, Pamr1, Mak, Zbtb7c, Grem2, Mthfd1l, Pdpk1, Tlx2, Slc16a6, Uhrf1, A730015C16Rik, Atad1, Sec16b,
Coro1b, Slc13a4, Elp3, Rnf139, Scg5, Ranbp10, Paxbp1, Fnbp1, Ankrd28, Kirrel3, Or51e1, Slc16a13, Trio, Cobll1, Ncbp1, Bst2, Umps, Slc6a9, Gm20521, Or8b38, Rab3il1, Slc4a4, Zfp217, Chpf2, Ccdc42,
Htr2b, Nfat5, Snrnp40, Nat8l, Adi1, Oas1c, Ttc12, Dtwd1, Lrwd1, Hycc1, Malsu1, Kif15, Chrnb1, Hmcn1, Myo1c, Snap47, Dld, Ppp1cc, Rdh10, Cox6c, Gli1, Cdh3, Rbm26, Col5a1, Col18a1,
Katnal1, Tpst2, Ghrh, Agl, Fam219b, Grk6, Tssk3, Coa8, Serpinb6a, Tbata, Abcc3, Surf1, Mki67, Jade3, Unc80, Gpm6b, Rgs11, Hspa4, Erfe, Ndufaf8, C1qtnf5, Fbxo11, Anapc4, Eea1, Manea,
Sgip1, Fkbp2, Cav3, Ifnl2, Dyrk1b, Psmd12, Samd4, Msrb1, Mettl2, Zcchc3, Pdgfrb, Sirpa, Tectb, Opn1sw, Auh, Parl, Diaph1, Fbxo2, Impg1, Pank4, Pomk, Ankle1, Fbxo16, Saxo6, Blnk,
Txnrd3, Sox17, Ctr9, Obscn, Cpsf4, Rusc2, Atp2a1, Lrrc47, Dnajc12, Zfp758, Txk, Rps16, Brf2, Skap2, Qser1, Mgst1, Slpi, Gm20449, Usp50, Etv1, Plekha4, Bap1, Khk, Mrpl11, Cfap44,
Ikbke, Usp45, A230072I06Rik, Abcb10, Sh3tc1, Synpo2, Cacng3, Atg9a, Gprc5c, Smg1, Septin7, Akt2, Ccdc97, Tppp, Crygn, Rgs9, Myo18a, Gfer, Kctd1, Dlx1, Higd1b, Ints4, Prr3, Vtcn1, Zscan25,
Arl4a, Prdx6, Tbx19, Eif2b1, Zfp566, Tmem184b, Pigf, Ormdl3, Scmh1, Alg2, Nt5dc1, Ano1, Stxbp3, Errfi1, Lgals9, Rad50, Fndc1, Slc43a1, Plxnb1, Eif2ak3, Slc15a4, Pik3c2a, Cbx5, Slc6a4, Dnajb3,
Zfp142, Mrpl27, Psmc5, Slc25a34, Il11ra1, Aldob, P2rx7, Tmem192, Cyp4b1, Srgn, Pank2, Parpbp, Ggnbp1, Cep44, Cacna1e, Pycr3, Fam78b, Cdkn3, Coasy, Pdcd10, Actr2, Grhl1, Flrt1, Sharpin, Wars2,
Usf2, Paip2, S100a1, Tle3, Nop14, Bicd2, Pgap2, Tmem217, Pms2, Evi5l, Nmrk1, Trim6, Abhd10, Aurkaip1, Bpifb1, Gemin8, Taf6, Fmod, Zfp449, Pkp2, Sox12, Tmie, Pla2g12a, Rhoa, Tgfbr3,
Raf1, Mlh1, Atg7, Gjb3, Htr4, Cep20, Eda2r, Pgap4, Slc12a5, Tspyl5, Zfhx2, Ssrp1, Gm20518, Mrps18c, Rpl12, Mrgprd, Pex5l, Ube2k, Kbtbd13, Msrb2, Eps15, Cox6b1, A330017A19Rik, Slc25a45, Pcbp1,
Chac2, Clec16a, Traj20, Pdzd9, Trappc13, Polr2f, Glp1r, Gpr153, Uros, C2cd2, Mmp17, Ube2v2, Pcyox1l, Litaf, Zfp583, Hnrnpa2b1, Zfp386, Klhl20, Amer3, Gm7489, Sigmar1, Gmfb, Ssb, Polr1d, Nrn1,
Rab12, Rit1, Myo1b, Polk, Pde5a, Ehbp1, Anxa7, Stim1, Kcnmb4, Tmc4, Il13ra2, Maged1, Hap1, Nmt2, Amdhd1, Atp6v1e1, Unc93b1, Ski, Nob1, Aamp, Atg3, Smim30, Ivns1abp, Atp6v0c, Osbpl10,
Tysnd1, Spred2, Actc1, Mcm6, Alpk2, Def6, Smcp, Tlcd4, Erc2, Gpr180, Plcd4, Rims3, Sf3b4, Pigo, Xab2, Hdac5, Prrt1, Dnajb12, Fam204a, Cyren, Gfra1, Nyap1, Casp9, Defb30, Ppp1r7,
Slc1a5, Cmc2, Oacyl, Acot7, Mphosph8, Klc2, Nudt18, Cyb561a3, B230104I21Rik, Ino80b, Gm14325, Rassf7, Col16a1, Polr2m, Mamdc2, Gm28044, Tcerg1, Zbtb7b, Thap7, Boc, Ctif, Nos3, Gsk3b, L3mbtl1, Clec14a,
H2-Q10, Tm7sf3, Zdhhc5, Cabp1, Tnip2, Syt3, Arhgap4, Lamp1, Spata24, Dyrk3, Ftsj1, Vrk2, Sncaip, Rgl1, Spag6, Jtb, Adgrl1, Thsd4, Bag1, Rnf168, Tk1, Nfyb, Ptk2, Cttnbp2nl, Vmn1r213,
Cyb5d1, Lclat1, Bag2, Mplkip, Xkr8, Uqcc4, Ablim3, St8sia1, Stxbp5l, Irx6, Sbk2, Adgra2, Utp20, Hps4, Gprc6a, E130116L18Rik, Rnf146, Tsfm, C5ar2, Sdc2, Baz2a, Pptc7, Zfp710, Klhl23, Rps17,
Kmt2d, Gm20441, Ccdc124, Epas1, Washc3, Zscan29, Trappc12, Erlin2, Gpr155, Micall1, Synrg, Sgo2, Pard3, Ptges3l, Hs3st4, Tm9sf3, Tmem41b, Sesn3, Wdr62, Zfp641, H2ac12, Rmi2, Orc5, Prdx5, Pcdh20,
Cox6b2, Hoxa5, Flad1, Gtf2h3, Slc25a25, Slc28a3, Slc27a2, 2810021J22Rik, E030030I06Rik, Myl1, Wasf2, Sccpdh, Pla2g4a, Cdk14, Mpdu1, Trpc3, Pdcd4, D5Ertd579e, Krcc1, Aasdhppt, Lrrc40, Glt8d2, Cdk5r1, Tlr8, Uqcc2,
Scg3, Tcf7, Nrep, Med20, Trp53i13, Ubl5, Arl13b, Tmem47, Sec22a, Grb2, Mfsd2a, Commd1, Nsdhl, Cmya5, Myzap, Gm28308, Hspbap1, Airim, Emc9, C1ra, Itga2b, S1pr2, Nsun7, Cep97, Itgb3bp,
Isyna1, Ccdc83, Pfkfb4, Snd1, Colgalt2, Prkch, Slc49a3, Noazfp, Rbpms2, Phf3, Gm527, Plk4, Rassf4, Pan2, Timm10b, Cyrib, Tspan2, Cdc14a, Herc6, Crlf3, Sgf29, Fbxo45, Cd46, Or4k47, Klhl10,
Akr1c20, Rrp7a, Zfp459, Abra, Krt83, Eya3, Adss2, Exoc6, Fhit, Akap12, Raver2, Gas1, Trim41, Adam22, Cdk6, Arnt2, Upf1, Ankrd34a, Chchd2l2, Focad, Sgce, Cmc1, R3hdm1, Lrrc59, Plxnb2,
Alpl, Plcg1, Ugdh, Unc13b, Trim66, Teddm2, Dlx6, Plxnc1, Frmpd1, Arrb2, Col5a3, Megf10, Zdhhc14, Chchd4, Ldah, Zfp1001, Adgrb1, Zfp408, Thoc3, Foxn1, Rpl15, Adcy9, Hspe1, Klhl30, Kiaa0895,
Gm10190, Kank2, Aqp11, Uchl1, Atp6v0d1, Abhd2, Alkbh8, Lsm5, Dnajc28, Hook1, Ndufaf5, Mxra8, Sgo2b, Emid1, Ddb2, Txnip, Emc1, Ankdd1b, Ccdc51, Shd, Ccl17, Senp8, Tmem14c, Cyp1b1, Wapl,
Nt5dc2, Pnpla2, Xrn1, Ncoa5, Smim22, Ets2, Creb3, Mtfmt, Fam199x, Pcyt2, Xpnpep3, Rbmx, Tnik, Mef2b, Srpra, Ripor1, Eefsec, Retreg3, Ift43, Rbm38, Rpa1, Ube2d2a, Ndnf, Pou3f1, Sox11,
Vps11, Slain1, Ndufb6, 9130008F23Rik, Fosb, Fsip2, Ddx49, Psmd6, Prdm16, Eva1c, Vsig10l, Kbtbd7, Rpl31, Pde8b, Rps21, Dctn4, Pbx4, Edil3, Taf4b, Mafb, Iars1, Fau, Pimreg, Tbrg4, Obi1,
Cacna1i, Ldaf1, Eef1g, Cfap46, Ap1s2, Nin, Flnb, Csnk1a1, Ccdc43, Nlrc5, 1600014C23Rik, Crtap, Nfu1, Rab7, Cimip5, Urod, Wdr70, Clybl, Stard13, Mad2l1bp, Nelfa, Slc15a2, Nosip, Wee2, Zc3hav1,
Dph5, Apoh, Prrx1, Rgs22, Slc19a1, Coxfa4, Usp9x, Filip1, Rtf2, Rpl8, Hbs1l, Minpp1, Fbxo32, Tagln, Erich2, Esd, Rftn1, Clcc1, Ccnb1, Cog2, Milr1, Arf1, Ckmt2, Galnt7, Trabd2b,
Cog1, Mrps15, Ndufa7, Trub1, Hoxc12, Cops7b, Tut4, Shf, Ppp1r14b, Myo5b, Brpf3, Adra1a, Trmt1, Npcd, Borcs8, Efnb1, Reep6, Cpsf6, Hs3st3a1, Lgals7, Ptrh2, Kcmf1, Lsm3, Wrap73, Shroom3,
Cd63, Atox1, Hnrnpa1, Zng1, Tmem221, Esr1, Hmgcl, Pak1ip1, Alg10, Kdm5d, Prxl2b, Pccb, Zcchc14, Ttpal, Tmub1, Rras, Msi2, Zfp300, Sphk1, Crlf2, Slc22a23, Emp1, Nrap, Mob3b, Tmem222,
B4galnt4, Pde1a, Prlr, Snta1, Trappc3, Chrm5, Nckap1, Prr7, Trp53, Vars1, Polr3a, Snrpb, Padi6, Acp2, Psmb7, Parn, Hint2, Ptdss1, Socs2, Fbh1, Pikfyve, Zfp36l2, Dennd2a, Celf3, Cd59b,
Krt80, Asic3, Irgm2, Rgs10, Cdkn2aip, 2610318N02Rik, Dag1, Vps50, Cebpzos, Hapln3, Nsmce2, Ipmk, Dicer1, Pou5f1, Fetub, Sh3gl3, 2410002F23Rik, Cbr4, Ccdc136, Ccdc170, Tmem50b, C1ql4, Ptx4, Atp8b4, Adgrf3,
Adora1, Pxdn, Mxi1, Kbtbd12, Nsmce4a, Tm2d2, Epb41l2, Ficd, Il1rapl1, Ppme1, Zfp354b, Tg, Pawr, Adcy1, B4galt3, Prr14, Nat8f1, Bhlhe40, Akap13, Tril, Nav3, Slc16a14, Slc16a3, Yae1d1, Xrcc2,
Meis1, Hinfp, Tank, Prn, Dolk, Actr10, Dab2ip, Erich6b, Plaat5, Zfp81, 4930524J08Rik, Myh1, Dock10, Rnaseh1, Meltf, Il9r, Wdr3, Epb41l4a, N4bp2, Acbd6, Rpl36, Ift52, Dmrta1, Psme2, Prss41,
Cfap298, Rnf114, M1ap, Rcc1l, Cep120, Chmp3, Hus1, Lman2, Tsacc, Elk1, Ddr1, Kmt2a, Tmem229b, Csnk2a1, Tmem132a, Apaf1, Piezo1, Sec61a2, Igsf10, Gm3468, Frem2, Senp2, Gtf2e1, Ttll9, Klf5,
Gabpa, Plk3, Hdhd3, Ccny, Snrnp25, Eef1akmt3, Rpl5, Rdh12, Trim11, Mrgbp, Pts, Mnat1, Dhx40, Otop2, Lsm14a, Dtnbp1, Coa6, Mtnd4l, Cntrl, Henmt1, Slf1, Mcm3, Atp5f1e, Cpa4, Kif9,
Rps18, Ak9, Cbx7, Cd274, D930020B18Rik, Nf2, Socs3, Wasl, Nufip2, Cdkal1, Lin52, Tbl2, Spata6l, Rpp25, Ric3, Pard6b, Crlf1, Irag2, Usp49, Plcb1, Mrpl41, Phc3, Mt1, Thap4, Mdfi,
Abca14, Zap70, Kif11, Sfmbt2, Pced1a, Alkbh7, Ephb6, Lrrc74b, Pik3ca, Kcnj9, Tmem260, Lvrn, Pex19, Mapkbp1, Crls1, Slc43a3, Exosc7, Commd8, Znhit6, Hdgfl2, Rpl17, Zfat, Trpm2, Zfp804b, Dusp14,
Tnfaip6, Rtn2, Lamb2, Hsdl2, Med22, Rnf126, Cldn1, Tmem139, Klhl41, Lyrm7, Rtn4rl1, Dpysl3, Plekhh2, Fgd3, Tcf4, Troap, Zfp850, Eef1a2, Acvr1c, Aplf, Prmt9, Commd7, Tmem74, Dolpp1, Phkg1,
Spire2, Cdk8, Rpap1, Rbm10, Paqr8, Mrps28, Ankrd12, Fig4, Odf2, Timd2, Tspan18, Baiap2l1, Tlcd5, Nnmt, Hspa2, Gpha2, Zc3h12a, Scgb2b3, Lancl1, Ercc6l2, Itgbl1, Cd74, Tlcd1, Eif3d, Ostf1,
Slmap, Prkab2, Prima1, Tctn3, Gprin1, Maea, Nacc2, Abhd16a, Atxn3, Mrpl50, Sem1, Tecr, Zc2hc1a, Rpe, Rpe65, Klc1, Mprip, Bhlhb9, Rps3, Zfp1003, Khsrp, Nherf2, Oscp1, Trappc5, Doc2b,
Kctd3, Dnaaf1, Heatr6, Ttc33, Pwp1, Ak4, Cyp4f13, H1f10, Fam50b, Kif21b, Triqk, Matn4, Gak, Garre1, Camsap2, Mas1, Ptger3, Tafa1, Tent5a, Stk32b, Epha1, Bcl2l2, Arpc1a, Capn7, Nudcd2,
Erp44, Tubd1, Pou2f2, H2-T23, Mrpl51, Sbf2, Bmal2, Slc30a3, Pithd1, Il9, Cetn4, Enkur, Hr, Fbxo27, Foxq1, Larp1b, Wdr45b, Id1, Pnp, Rad54l, Gm19426, Mterf1a, Tmem107, C1ql3, Cmpk1,
Zfp661, Arap2, Dnai7, Ddn, Pbx2, Mdfic2, Cracdl, Cenpm, Igkv9-123, Ruvbl2, Fbxl3, Anpep, Serf2, Mgat5, Mark3, Pcnx1, Ttyh3, Cetn3, Cyld, Rasgrp2, Hes3, Fktn, Mbtps2, Slc38a7, Ugp2,
Mettl14, Acp5, Eef2kmt, Slc25a3, Ocel1, Prxl2c, Prkn, Aldh7a1, Fancg, Txnl1, Zcchc8, Prdx4, Gfod1, Siva1, Mcrip1, Dap, Yju2b, Mcrs1, Nipal3, Akr1e1, Scamp5, Npy1r, Slc35e3, Shld2, Uba6,
Pbld2, Scaf4, Btf3, Rpl18a, Naa60, Fmc1, Map6, H2-DMb2, Cap1, Pierce2, Arfgap3, Sack1e, Ddx3x, Zfp385a, Scrn1, Cd248, Stra6l, Angptl1, Cyp2d11, Anln, Rnd3, Cnppd1, Tnnc1, Sec31a, Gdpgp1,
Klrg1, Atp8a1, Ddr2, Prdm2, Ostn, Tmcc3, Layn, Rnf17, Slc2a10, Stag1, Lyst, Atp10a, Ints7, Efcab3, Clrn1, Wnt16, Thbs3, Flna, Dcxr, Prmt7, Atxn7l3b, Fam98a, P3h1, Phlda1, Ap2b1,
Tsc22d3, Bbx, Pnliprp1, Ubl3, Klf11, Zfp830, Ss18l2, Fosl2, Pgm1, Clic5, Scamp4, Atp5if1, Prkdc, Hexa, Rab39a, Arf4, Hmgn1, Dgcr6, Smco3, Grm4, Syngap1, Nfatc4, Ripor3, Zfand4, Il22ra1,
Gm10778, Gm17387, Tmem183a, Agrn, Nudt13, Sema3c, Zbtb10, Nbdy, Mecp2, Zfp560, Ccnc, Lrrc57, Sir2l1, Krit1, Chmp7, Prdm1, Aimp1, Clic1, A030005K14Rik, Hbq1b, Zfp30, Sack1g, Zdhhc7, Slc35a2, Crygd,
Hcfc2, Ift27, Bcas2, Coa4, Rerg, Itm2c, Zfp110, Cebpa, Dynll2, Ifi27l2a, Sirt4, Galt, Pclo, Chrd, Zkscan5, Tarbp2, Cptp, Cend1, AI854703, Gpc5, Zbtb18, Arhgap29, Ccdc80, Usp42, Spata4,
Zfp946, Rbm24, Tmem181a, Fads6, Tmem39a, Hoxa9, Adpgk, Osbp, Odad1, Dhx8, Rbm34, Zfp595, Syt1, Cep170, Bcap31, Bcar1, Asb8, Mical1, Sdhaf3, Krt77, Asf1a, Anapc1, Insl6, Slc13a5, Cxadr,
Ryr2, Naa15, Septin9, Avpi1, Sinhcaf, Ap3b1, Nln, Mthfsd, Bend4, Saxo4, Ttc27, Arhgef10, Cript, Ptpre, Atxn1l, Wdr26, Sgta, Tspo, Slc25a28, Dlat, Gcn1, Sfrp4, Hsd17b12, Ttc9, Trim24,
Eogt, Acyp1, Gm37988, Trpm7, Smox, Hspd1, Kank3, Prkag3, Zfp1, Lbr, Tgds, Pth1r, Dync2li1, Gucd1, Cdc73, Tpo, Zbtb8a, Efemp1, Mblac1, Igsf3, Or2v2, Sh2b2, Clmn, Scap, Selenos,
Brd2, Drc4, Acaa1a, Cetn2, Pde7a, Nup58, Fcf1, BC049762, Osbpl9, Chac1, Ifitm10, Gm29609, Dock11, Zfp458, Dok4, Mlh3, Rspo2, Uck1, Arhgef38, H3-3a, Ttc38, Ferry3, Wfs1, Map3k3, Rufy2,
Slc3a2, Ssr4, Abhd17b, Rpgrip1l, Ube2b, Tmem270, Epha6, Fgf18, Kcnk13, Ube2d1, 4933430I17Rik, Mlkl, Ola1, Adgrl3, Cox8a, Abcf2, Sfpq, Optn, Polr2i, Sec24c, Yaf2, Mcts1, A130051J06Rik, Abi1, Muc3a,
Foxj2, Emp3, Septin3, Mrps34, Wbp1l, Strit1, U2af2, Me1, Ctf2, Kcnq5, Ppp2cb, Tcp10b, Fv1, Ywhae, Or51g1, Hilpda, Dipk1a, Hace1, Vwa3b, Timm9, Nsmaf, Pask, Exosc2, Lrrc14, Thyn1,
Ndc1, Gad1, Ttyh2, Gemin4, Mypn, Stard10, Tmem35a, Rffl, Mta2, Rapgef6, Slc6a7, Trex1, Daw1, Mlip, Zfp688, Ston1, Pphln1, Wtap, Arfgap2, Cdadc1, Gm26965, Kcna6, Lypla2, Mars1, Rft1,
Stk32c, Myo10, Zbtb12, Rnf44, Bsdc1, Zmiz1, Kdg4, Grsf1, Mrtfa, Cdk11b, Eral1, Gm5617, Ankrd44, Ubiad1, Tas2r41, Wdr46, Dcaf11, Maoa, Kmt2e, Gmeb1, Ube2j2, Nxpe4, Tulp1, Mtmr6, Ogfod2,
Kcnk2, Slc8b1, Gdi2, Fam111a, Kcnu1, Zbtb9, Crispld2, Ttll3, Zfp975, F3, Rps14, Gpx3, Samtor, Tomm40l, Pak2, St8sia2, Heg1, Tigd4, Pex10, Parvb, Iqank1, Calr3, Pdss1, U2surp, Adamts3,
Gcdh, Fam53c, Mrpl32, Rnpepl1, Tomm40, Ptcd1, Cyb561d1, Pet117, Haus5, Kcnk3, Tram1l1, Ncam1, Fancf, Ccdc6, Npnt, Desi1, Mymk, Gfra2, Cdk15, Ccdc163, Itsn1, Adamts14, Zfp740, Nup205, Ubc,
Gpr150, Rad51, Sgk3, Dnajc13, Slc7a5, Nr4a3, Chst13, Cstb, Muc6, Snrpd2, 1810062G17Rik, Cth, Itgb2, Large1, Atxn7l3, Pcolce, Mea1, Rab3b, Zdhhc3, Foxp4, Cntnap1, N4bp2l1, Flnc, Nudt3, Cox14,
Slk, Yes1, Tmem106b, Dis3, Fundc1, Lrch4, Zfp825, Fat1, 1700064H15Rik, Hyi, Stt3a, Scyl1, Fxr1, Rpap2, Commd6, Sync, Gprasp2, Llgl2, Nubpl, Zfp574, Txndc17, Pdk2, Gm21886, Ank2, Gypa,
Neurod6, Bub3, P4ha2, Ctbs, Hmox2, Trmt10a, Rap1gap, Tesc, Hpn, Nt5c2, Aqp7, Rpl37a, Ppp2r2b, Dennd1a, Fam234a, Ticam1, Spint2, Nfia, Kcnh4, Bex1, Proser3, Smu1, Lemd1, St3gal2, Nop2,
Zfp148, Tubg1, Kif7, Wdr31, Abhd15, Txndc9, Enox2, Bod1, Klhl42, Chtop, Ccdc159, Golga4, Tspoap1, Dock1, Bcl2l13, Fhip1b, Asic2, Zfp87, Svs4, Rassf5, Lgmn, Rtn4, Trim45, Hlf, Slc25a19,
Ncf2, Wnt8a, Coa7, Cmss1, 4933407L21Rik, Dmrta2, 2610021A01Rik, Zfyve28, Zfp174, Kdelr3, Ak8, Atg101, Baz1b, Grhl2, Nup155, Omd, Trf, Tmem43, Dync1li1, Gng5, Mtrex, Pram1, Slc25a29, Fastkd2, Ttc24,
Chst10, Arrdc2, Atg13, Phlpp2, Abcb8, Cdc27, Pakap, Supt7l, Gata4, Taok2, Pafah1b3, Ggnbp2, Ebf4, H2ac15, Fbxo43, Zfp959, Smarcc1, Slc35a3, Eno3, Zfp276, Mcrip2, Slc5a5, Tdrd5, Sltm, Polr3c,
Ypel4, Bmp7, Kcnk1, A530016L24Rik, Rnf220, Cyb5r4, Cbx1, Pex1, Leng9, Hecw2, H2ac13, Tnfaip8l3, Nt5e, Pde12, Sh3pxd2a, Zfp518b, Trpv3, Smc1b, Eif4g1, Xpo7, Dnase1l1, Ppic, Dll3, Zfp772, Lysmd1,
Amigo1, Zfp128, Prep, Pitx3, Aldh1a2, Srek1ip1, Ino80e, Lrrtm2, Eya2, Rcn3, Bzw2, Ulk3, Unc119, Npm1, Fbxl9, Tmc5, Dnajb5, Gripap1, Opcml, Selenom, Mib1, Samd10, Eif1a, Pnkd, Pfdn4,
Ypel2, Zfp472, Cnn3, Gata3, Shc4, Ubr4, Zgrf1, Rida, Nab1, Kbtbd2, Sh2d4a, Cspg5, Gem, Plec, Trafd1, Tradd, Cops2, Pknox2, Golga1, Lgals1, Pex26, Zfp703, Ppip5k2, Phf5a, Myo7b,
Lamtor3, Arl8b, Unc5a, Cd59a, Gm13199, Acsf2, Tuba1a, Zfp526, Pdp2, Mrps35, Tpcn1, Gmip, Map2k2, Ccar2, Jakmip1, Psma5, Lsmem1, Efnb2, Ppa1, Sod3, Rlim, Clcn5, Egf, Prox1, Hhla1,
Cxcl11, Tgif2, Popdc1, Paqr4, Dlg5, Astn1, Dhcr7, Pdxdc1, Zkscan2, Rab3gap1, Plekhf2, Nol12, Pdlim2, Rbm15, Rtca, Cldn4, Sh3yl1, Prr18, Loxl3, Cd47, Zfp410, Cep76, Mtf2, Gm44503, Wnt4,
Rnf7, Adam32, Dpp3, Itgb1bp1, Ctsa, Tcap, Prss43, Btbd2, Gpr63, Aipl1, Ppp2r1a, Bub1b, Mief1, Gmppb, Fanca, Nup188, Zfp13, Tubgcp2, Mlx, Ptp4a3, Cyfip2, Hdac11, Nrip2, Cxcl3, Nipsnap1,
Cfap70, Rad51c, Alkbh4, Fam167b, Dnttip2, Fan1, Slx9, Polrmt, Noa1, Rnf34, Hemk1, Ganc, Alkbh5, Serpina3g, Tspyl2, Ttc9c, Mrpl28, Myocos, Cul1, Hs6st3, Mapk15, Ccdc25, Pcsk2, Eci1, Poc5,
Git2, Golga7, Ren1, Pon2, Bdkrb2, Lrrc7, Rtraf, Dph1, Actg1, Mrpl37, Swi5, Fbxo47, Etv6, Mafg, 1700109H08Rik, Fxyd6, Myh13, Cfap184, Spata31e2, Dhps, P4hb, Fkbp11, Adam17, Zfp84, Ca2,
Gsap, Polr1has, Zfp429, Slc25a44, Id4, Skor1, Garem1, H2az1, Tulp3, Smim20, Lig1, Ppt2, Fam174b, Spice1, Ark2c, Utp4, Polr3d, Usp37, Gpatch2, Pxk, Zpld1, Or52n2c, Pkdcc, Cyc1, Cers1,
Pds5b, Lurap1l, Pyroxd1, Dennd10, Eno2, Tbc1d32, Zp3, Mon1b, Tns1, Pigq, Rbbp7, Mettl17, Irf8, Mpv17l, Nenf, Lrrfip2, Chd3, Fam120a, Dnajc1, Usp36, Dzip1l, Recql5, Pim3, 4921513I03Rik, Mrpl52,
Atp6v1h, Prkar2a, Gpr158, Adamts7, Rab43, Rfk, Tmem119, 1700056E22Rik, Tex15, Slc24a4, Acvr2a, Frk, Krt12, Rxfp3, Slc35f1, Gm3646, Scly, Or51aa5, Csnk2b, Hibch, Rbm33, Ufd1, Mtr, Acap2, Taldo1,
Tcp11x2, Aspdh, Zmynd19, Ugcg, Siah1a, Tmem68, Dbf4, Rgs7bp, Zfp36l1, Bmp2, Pwwp3b, Sema3g, E030025P04Rik, Guf1, Hemk2, Cdh2, Tmem45a, Esco2, Gm1110, Trim63, Lgr5, Ndst3, Clpb, Dnah9, Eya4,
Ppp1r1c, Zfp112, Ttll1, Aebp2, Phlda3, Tmprss11a, Hmbs, Smpd3, Tle6, Ash2l, Irak1bp1, Reln, Dpm2, Tars2, Abl1, Ston2, Mvk, Guk1, Rap2a, Gdpd1, Cacnb1, Cnksr2, Ift38, Myc, Afmid,
Vegfd, Sumo3, 4933415A04Rik, Mrps18b, Irak2, Klhl14, Sys1, Hs3st1, Cstf3, Zbtb40, Stx1a, Ache, Six1, Abraxas2, Ddx60, Srsf3, Braf, Lctl, Ndfip1, Taf4, Pwwp2a, L2hgdh, Spryd3, Ppp6r3, Qars1,
Katnal2, BC051142, Ubac2, Micos13, Rnf39, Mospd1, Ccdc87, Tmem168, Pik3r2, Mien1, Gm17651, Hivep3, Rnf227, Echdc1, Zfp157, Slc12a8, Fam161b, Zfp58, Lin9, Lsm10, Cinp, Unc45b, Dnajc6, Trib3, Nxf7,
Pagr1a, Zfp951, Rfc5, Rab6b, Samd11, Pdlim3, Ethe1, Lxn, Gcc1, Rundc3b, Dusp5, Hirip3, Ccdc167, Rrp12, Nudt16, Apcdd1, Ech1, Gm1968, 4921504E06Rik, Mrpl33, Gnpnat1, Meaf6, Acads, Mbd6, Stk25,
Fasn, Zc3h18, Prkg1, Rsf1, Zbtb42, Kdm4a, Rhd, Cntln, Ankrd54, Prpf40b, Sema4g, Tfip11, Rnf6, Tax1bp1, Slc7a2, Ndufab1, Haus1, Skic2, Cox7a2l, Ctps1, Gpr108, Pou4f1, Lix1, Slc6a17, Nop9,
Scp2, Hmx2, Nle1, Arhgef5, Adh5, Hapln4, Rfxank, Sympk, Frrs1, Cpt1b, Tapt1, Rchy1, Dhx33, Clstn1, Cdh15, Icam1, Rsad2, Psmb10, Recql, Pdzd4, Psors1c2, Mmut, Mypop, Atp6v1b2, Phf21a
